Organism: Mus musculus
Source: miEAA, GO Annotations indirect mature

microRNAs (36):
mmu-miR-302a-3p, mmu-miR-105, mmu-miR-302b-3p, mmu-miR-302d-3p, mmu-miR-291a-5p, mmu-miR-3064-5p, mmu-miR-3471, mmu-miR-294-3p, mmu-miR-5125, mmu-miR-30c-5p, mmu-miR-3106-5p, mmu-miR-291b-5p, mmu-miR-129-2-3p, mmu-miR-291a-3p, mmu-miR-24-3p, mmu-miR-713, mmu-miR-181a-5p, mmu-miR-5108, mmu-miR-3110-5p, mmu-miR-653-5p, mmu-miR-30e-5p, mmu-miR-1896, mmu-miR-546, mmu-miR-30a-5p, mmu-miR-30d-5p,
mmu-miR-30b-5p, mmu-miR-3470b, mmu-miR-3087-3p, mmu-miR-1194, mmu-miR-129-1-3p, mmu-miR-3085-3p, mmu-miR-5101, mmu-miR-5127, mmu-miR-150-5p, mmu-miR-384-5p, mmu-miR-295-3p

microRNA set: negative regulation of B cell receptor signaling pathway (GO:0050859)
